mitochondrial fusion
Mus musculus, Gene Ontology annotations

Merging of two or more mitochondria within a cell to form a single compartment.

Identifier: GO:0008053
Synonyms: mitochondrion fusion
Parent terms: is a mitochondrion organization; is a organelle fusion
Child terms with annotated genes: stress-induced mitochondrial fusion (2); mitochondrial outer membrane fusion (1); mitochondrial inner membrane fusion (3)
Aspect: biological process
Evidence codes: IBA biological aspect of ancestor; IDA direct assay; IEA electronic annotation; IGI genetic interaction; IMP mutant phenotype; ISO sequence orthology; ISS sequence or structural similarity

Genes annotated directly (20):
- Afg3l1 (AFG3-like AAA ATPase 1): acts upstream of or within, IGI with Afg3l2 (occurs in fibroblast) PMID:20038678 | involved in, IEA
- Afg3l2 (AFG3-like AAA ATPase 2): acts upstream of or within, IGI with Afg3l1 PMID:20038678 | involved in, IEA
- Bak1 (BCL2-antagonist/killer 1): acts upstream of or within, IGI with Bax PMID:16893972; IGI with Bax PMID:17035996
- Bax (BCL2-associated X protein): acts upstream of or within, IGI with Bak1 PMID:16893972; IGI with Bak1 PMID:17035996 | involved in, ISS; IBA; IEA; ISO
- Bcl2a1a (B cell leukemia/lymphoma 2 related protein A1a): involved in, IBA
- Bcl2a1d (B cell leukemia/lymphoma 2 related protein A1d): involved in, IBA
- Dram1 (DNA-damage regulated autophagy modulator 1): acts upstream of or within, IDA PMID:32582984
- Gdap1 (ganglioside-induced differentiation-associated-protein 1): involved in, IBA; IEA; ISO
- Mcl1 (myeloid cell leukemia sequence 1): involved in, IBA
- Mfn1 (mitofusin 1): acts upstream of or within, IMP PMID:12527753 | involved in, IGI with Mfn2 PMID:15899901; IMP PMID:15899901; IMP PMID:24513856; IEA; 3 more
- Mfn2 (mitofusin 2): acts upstream of or within, IMP PMID:12527753; IMP (occurs in fibroblast) PMID:22493254 | involved in, IGI with Mfn1 PMID:15899901; IMP PMID:15899901; IMP PMID:24513856; IEA; 2 more
- Miga1 (mitoguardin 1): involved in, IMP PMID:26711011; IEA; IBA; ISO
- Miga2 (mitoguardin 2): involved in, IMP PMID:26711011; IEA; IBA; ISO
- Nme3 (NME/NM23 nucleoside diphosphate kinase 3): involved in, ISS; IEA; ISO
- Opa1 (OPA1, mitochondrial dynamin like GTPase): involved in, IMP PMID:15899901; ISS; IBA; IEA; 1 more | acts upstream of or within, IDA (occurs in fibroblast) PMID:20038678
- Parl (presenilin associated, rhomboid-like): involved in, IMP PMID:16713954
- Pld6 (phospholipase D family member 6): involved in, ISS; IEA; ISO
- Rcc1l (reculator of chromosome condensation 1 like): involved in, IMP PMID:28746876; IBA; IEA; ISO
- Thg1l (tRNA-histidine guanylyltransferase 1-like (S. cerevisiae)): involved in, ISS; IEA; ISO
- Usp30 (ubiquitin specific peptidase 30): involved in, IMP PMID:24513856

Genes annotated directly: involved in, IEA; ISO (4):
Chchd3 Fundc1 Sirt3 Trabd

Further genes annotated to more specific terms (3):
Mims1, Oma1, Stoml2
